Organism: Escherichia coli K-12
Source: Gene Ontology annotations
Aspect: molecular function
Evidence codes: IDA direct assay

Genes annotated directly (1):
- ybiV (sugar phosphatase YbiV): enables, IDA PMID:16990279

GO term: fructose-1-phosphatase activity
Catalysis of the reaction: beta-D-fructose 1-phosphate + H2O = D-fructose + phosphate.
Identifier: GO:0103026
Parent terms: is a phosphatase activity
